Organism: Homo sapiens
Source: ChEA3 tissue library, colon
Content: genes co-expressed with the factor in samples of this tissue

Co-expressed genes (300):
G2E3, KRR1, BRIP1, HBS1L, NAA25, CSPP1, INTS2, DDX10, ATAD5, HELLS, EDRF1, FANCM, GNPDA2, TEX10, U2SURP, ZGRF1, CPAP, ALKBH8, HAUS6, CPSF6, SLF1, ZMYM1, SASS6, FANCD2, MDN1,
MYH15, KNL1, CIP2A, CEP128, ZNF695, FUBP1, TRIM37, CCDC138, ZNF280C, NAA15, EXOSC9, ZZZ3, RBM15, TRIM33, FIRRM, TAF4B, FANCB, GDAP1, SMARCAD1, KIF20B, USP37, RIF1, CEP295, SLF2, ZRANB3,
RPS6KB1, ZNF286A, CEP95, EEF1AKMT2, PAXIP1, PAXBP1, WDR75, CHD1, EZH2, EXO1, PLK4, RBAK, RAPGEF6, ZBTB35, POLQ, NOC3L, ESF1, PPAT, UBA6, MATR3, AHCTF1, TGS1, MGA, POLA1, MBTD1,
NUP58, TUT4, MAK16, BDP1, CEP290, NKIRAS1, DOCK3, AACSP1, HNRNPR, PMS1, WDR3, PPHLN1, KIF18A, BLM, KIF14, TAF2, SREK1, HEATR1, CNOT7, ZNF484, MTAP, NUP35, SMU1, MPHOSPH9, NUP160,
ATR, MCM8, GLMN, DCAF13, DHX15, ZNF236, CHORDC1, TICRR, ZNF451, DEPDC1, POLR1B, NUP107, ZNF121, RBM26, BTAF1, SYCP2L, CEP152, CCP110, CCNT1, WRN, FAM204A, TTF2, PHIP, FAM133B, ZNF644,
STRN3, AFG2A, MCM10, GAS2L3, DDX46, KIF24, SMARCA5, TTC21B, AUNIP, VIRMA, MIS18BP1, ZNF594, TASOR2, CEP57L1, NUP155, STIL, AASDH, NKAPD1, ERI1, PLCXD2, INTS8, QTRT2, ACACA, B3GALNT2, PTCD3,
UTP15, KITLG, AQR, CEP97, BRCA2, RAD18, UBR5, RPRD1A, PARPBP, USP46, DIS3, ABCA11P, CNOT10, RLF, RRP15, SRSF10, SMC6, TPR, NEIL3, MASTL, TBC1D30, ALMS1, ESCO2, GTPBP4, ARID2,
MED17, CENPE, DZIP3, RBBP5, KDM1A, VRK1, ZCCHC4, TIPIN, SACS, TOPBP1, ARHGAP11B, QSER1, ANAPC1, CWF19L2, CEP192, OTUD3, PPP1R1C, RBM12B, LRBA, POLR3G, WDR36, SLC25A32, NEMF, ZNF721, CDCA2,
WDHD1, SMC3, ZNG1A, ASPM, CLSPN, FBXO22, HEATR6, RBBP8, HSF2, DEPDC1B, CAND1, RNGTT, DDX18, AC004381.6, ZNF597, DCBLD2, ZNF616, SP4, CEP78, ASB14, INVS, RNF169, PSIP1, NUP88, ITPRID2,
NCAPG, ZNF776, RTKN2, SRBD1, DNA2, AHI1, SMG8, GULP1, POLG2, ARHGAP19, CENPF, GSTCD, TNKS, ICE1, VTI1A, TUBB8P1, KNTC1, CCDC18, FXR1, THOC5, BCLAF1, GAPVD1, CHML, PRP4K, ZNF207,
RBM12, PCGF6, NEDD1, KIAA0753, TRIM59, STXBP4, RTTN, NEMP1, VWDE, MTREX, RFX3, PHF3, CCSAP, XPO5, GTF3C3, SUPV3L1, UCHL5, SNRNP48, SCLT1, CRYZP1, UTP20, TAF5, CSTF3, WDR41, LRRC39,
MPP3, COPS2, BRCA1, SART3, AC096949.1, NUP98, CCDC66, ZNF8-ERVK3-1, PDCD11, PCM1, SOCS7, CCNJ, NUP133, FANCI, UBE3A, MINAR1, SF3B1, LCORL, CEP120, SF3B3, CCT6A2P, CHEK1, DDX55, RLIM, SLC39A6

Transcription factor: MTF2 (metal response element binding transcription factor 2)
